Galago matschiei: curated Gene Ontology annotations
Source: UniProt-GOA
Evidence codes: ISS sequence or structural similarity

mitochondrial inner membrane (cellular component, GO:0005743)
- MT-CYB (Cytochrome b): located in, ISS
